Organism: Mus musculus
Source: MSigDB 2026.2.Mm, Mammalian Phenotype Ontology

Members (61):
Slc14a2, Prkab1, Cxcl14, Ghr, Umod, Fgl2, Thoc2, Lin7c, Ptgs2, Psap, Aprt, Cxcr2, Por, Atp7a, Ace, Ret, Trp53, Gh, Mstn, Igf2, Tkt, Dedd, Hsd17b3, Mllt3, Mocos,
Nos3, Zfp521, Rhobtb3, Bmal1, Mdm2, Rnase11, Sik3, Lgr4, G0s2, Glis2, Smad3, Atp6ap2, Cyp27a1, Ren1, Nono, Fgf20, Agtr2, Bcl2, Lrrk2, Nhlh2, Igfbp2, Pou3f3, Kcnq1ot1, Prep, Chst14,
Slc4a4, Efemp1, Eif3m, Kiss1r, Slc3a1, Hsd17b2, Gdnf, Ptgis, Arid1b, Tsc22d1, Cobll1

Gene set: MP_DECREASED_KIDNEY_WEIGHT
reduced weight of the organs responsible for urine secretion
Exact source: MP:0003918
